Organism: Homo sapiens
Source: miEAA, miRTarBase mature

microRNAs (59):
hsa-miR-148b-3p, hsa-miR-449a, hsa-miR-30c-5p, hsa-miR-4500, hsa-miR-30a-3p, hsa-miR-186-3p, hsa-let-7d-5p, hsa-miR-18a-5p, hsa-miR-30d-5p, hsa-miR-30b-5p, hsa-miR-30e-3p, hsa-miR-518a-5p, hsa-miR-4646-3p, hsa-let-7g-5p, hsa-miR-513c-3p, hsa-let-7c-5p, hsa-miR-98-5p, hsa-miR-548au-3p, hsa-miR-30a-5p, hsa-miR-548x-5p, hsa-let-7i-5p, hsa-miR-196b-5p, hsa-miR-183-5p, hsa-miR-4775, hsa-miR-30e-5p,
hsa-miR-152-3p, hsa-miR-548aw, hsa-let-7a-5p, hsa-miR-4276, hsa-miR-3606-3p, hsa-miR-548aj-5p, hsa-miR-548f-5p, hsa-miR-527, hsa-let-7b-5p, hsa-miR-3613-3p, hsa-miR-513b-5p, hsa-miR-6796-3p, hsa-miR-4458, hsa-miR-34a-5p, hsa-miR-449b-5p, hsa-miR-30d-3p, hsa-miR-500b-5p, hsa-miR-218-5p, hsa-miR-500a-5p, hsa-miR-1468-3p, hsa-let-7e-5p, hsa-miR-196a-5p, hsa-miR-513a-3p, hsa-miR-4668-5p, hsa-miR-205-3p,
hsa-miR-4433b-5p, hsa-miR-362-5p, hsa-miR-4282, hsa-miR-34c-5p, hsa-miR-4433a-5p, hsa-miR-148a-3p, hsa-miR-548g-5p, hsa-miR-6761-5p, hsa-let-7f-5p

microRNA set: FAM104A
